Organism: Drosophila melanogaster
Source: Gene Ontology annotations
Aspect: cellular component
Evidence codes: IBA biological aspect of ancestor; IDA direct assay; IEA electronic annotation

Genes annotated directly (5):
- CG8245 (uncharacterized protein): located in, IEA
- Axs (Abnormal X segregation): located in, IDA PMID:12646877
- Msp300 (Muscle-specific protein 300 kDa): is active in, IBA | located in, IDA PMID:22927463; IDA PMID:24492984; IEA
- klar (klarsicht): located in, IDA PMID:22927463; IDA PMID:28716842
- kud (kuduk): located in, IDA PMID:28716842; IEA

GO term: nuclear outer membrane
The outer, i.e. cytoplasm-facing, lipid bilayer of the nuclear envelope; continuous with the endoplasmic reticulum of the cell and sometimes studded with ribosomes.
Identifier: GO:0005640
Synonyms: nucleus outer envelope; perinuclear membrane
Parent terms: is a nuclear membrane; is a organelle outer membrane; part of nuclear outer membrane-endoplasmic reticulum membrane network
